Relations of Homo sapiens JOSD2 in curated interaction databases, through Pathway Commons

JOSD2 interacts with AHCYL1 (IntAct/BioGRID) [PMID 19615732, 26186194, 28514442, 32296183, 33961781]; AHCYL2 (IntAct/BioGRID) [PMID 19615732, 26186194, 28514442, 33961781]; ALDOA (BioGRID) [PMID 33082514]; C2orf68 (BioGRID) [PMID 33961781]; CMTM5 (IntAct/BioGRID) [PMID 32296183]; COMMD3 (IntAct/BioGRID) [PMID 28514442, 33961781]; COQ8A (IntAct/BioGRID) [PMID 32296183]; CTNNB1 (BioGRID) [PMID 30323974, 35568970]; DUSP28 (IntAct/BioGRID) [PMID 26186194, 28514442]; FKBP7 (IntAct/BioGRID) [PMID 32296183]; HBB (IntAct/BioGRID) [PMID 26186194, 28514442, 33961781]; HNRNPL (BioGRID) [PMID 28611215]; LRRC51 (IntAct/BioGRID) [PMID 28514442, 33961781]; MAVS (BioGRID) [PMID 30410068]; MCEMP1 (IntAct/BioGRID) [PMID 26186194, 28514442, 33961781]; MDK (IntAct/BioGRID) [PMID 32296183]; NDUFA8 (IntAct/BioGRID) [PMID 28514442, 33961781]; PFKM (BioGRID) [PMID 33082514]; PHGDH (BioGRID) [PMID 33082514]; PIK3C3 (BioGRID) [PMID 32453962]; PLA2G2A (BioGRID) [PMID 22118674]; SMARCA2 (IntAct/BioGRID) [PMID 19615732]; SNAI1 (BioGRID) [PMID 31911859]; SPRR3 (IntAct/BioGRID) [PMID 26186194, 28514442, 33961781]; STUB1 (BioGRID) [PMID 23625928].
JOSD2 interacts with SYP (IntAct/BioGRID) [PMID 32296183]; TAFAZZIN (BioGRID) [PMID 35024322]; TMEM132E-DT (BioGRID) [PMID 33961781]; TRAPPC2 (IntAct/BioGRID) [PMID 19615732, 26186194, 28514442, 32296183, 33961781]; TRAPPC2B (IntAct/BioGRID) [PMID 19615732, 26186194, 28514442, 32296183, 33961781]; TTPA (IntAct/BioGRID) [PMID 32296183]; TYSND1 (IntAct/BioGRID) [PMID 19615732, 26186194, 28514442, 33961781]; UBC (BioGRID) [PMID 21118805, 23625928, 29576527]; YAP1 (BioGRID) [PMID 29891922, 35024322]; YIF1A (IntAct/BioGRID) [PMID 32296183]; ZFP41 (BioGRID) [PMID 33961781]; ZHX2 (BioGRID) [PMID 36037364].